# Methapyrilene H1-Antihistamine Action

Organism: Mus musculus
Source: SMPDB, Enrichment Map gene sets
Note: members projected from human orthologs

Genes (8):
Plcb1 Hrh1 Prkcb Gnb1 Itpr1 Nfkb1 Gnaq Gng2

Identifier: SMP0058741
